Gene-disease associations from all sources, text mining included, DisGeNET
Organism: Homo sapiens
Each line gives the genes, then the name.

GCG -> Hypoglycemia of childhood
AQP4 -> Hypoglycemia, acute
ABCC8 -> Hypoglycemia, leucine-induced
HADH -> Hypoglycemic encephalopathy
PCSK2 -> Hypoglycemic shock
PHGDH, PSAT1 -> Hypoglycinemia
SLC2A1 -> Hypoglycorrhachia
KRT14 -> Hypohidrosis or hyperhidrosis
COG6 -> Hypohidrosis, enamel hypoplasia, palmoplantar keratoderma, intellectual disability syndrome
SCN4A, KCNJ2 -> Hypokalemic Periodic Paralysis, Type 2
CLCNKA, CLCNKB, BSND -> Hypokalemic hypochloremic metabolic alkalosis
APOD, GCH1, OPRL1 -> Hypokinesia, Antiorthostatic
ACOX2 -> Hypolipidemia
LPA -> Hypolipoproteinemias
EGF -> Hypomagnesemia 4, Renal
CLDN19 -> Hypomagnesemia 5, Renal, with Ocular Involvement
TRNI -> Hypomagnesemia, Hypertension, and Hypercholesterolemia, Mitochondrial
ELP1, BAG3 -> Hypomanic personality
WDR72 -> Hypomature dental enamel
BRAF, SMO, TSC1, POFUT1 -> Hypomelanotic macule
MTR, MTRR, PRDX1, MMACHC, MMADHC -> Hypomethioninemia
GBA -> Hypometric horizontal saccades
PEX1, ODAPH -> Hypomineralized amelogenesis imperfecta
NAMPT -> Hypomnesia
DARS1 -> Hypomyelination with brain stem and spinal cord involvement and leg spasticity
SLC25A12, ACAN -> Hypomyelination, Global Cerebral
DLX4 -> Hyponasal speech
AVP, AQP4, AVPR2, CA12, REN -> Hyponatraemic
GCM2, MCF2 -> Hypoparathyroidism - X-linked
PTH, GCM2, AIRE -> Hypoparathyroidism, Autosomal Recessive
FGF23, FAM20C, IGSF3, PHEX -> Hypophosphataemic osteomalacia
ALPL -> Hypophosphatasia, Perinatal Lethal
KL -> Hypophosphatemic Rickets And Hyperparathyroidism
DMP1 -> Hypophosphatemic Rickets, Autosomal Recessive, 1
ENPP1, DMP1 -> Hypophosphatemic Rickets, Autosomal Recessive, 2
CLCN5, PHEX -> Hypophosphatemic Rickets, X-Linked Recessive
FAM20A, PTH -> Hypophosphaturia
POMC, APCDD1 -> Hypopigmented scar
ACP5 -> Hypopigmented skin patches on arms
HESX1 -> Hypopituitarism and septooptic 'dysplasia'
